Organism: Homo sapiens
Source: ChEA3 tissue library, breast
Content: genes co-expressed with the factor in samples of this tissue

Co-expressed genes (300):
RP11-10F11.2, RP11-561N12.2, GAPDHP20, RP11-262D11.2, DNAJC5B, ODAD4, RP3-393P12.1, NOTCH2P1, WBP2NL, RP11-144L1.8, GAPDHP39, GABRB2, RP11-288G3.3, POU4F2, TRAV6, HSP90AA2P, RP11-849F2.10, CTC-340A15.1, SHCBP1L, IL21R, OR6K1P, RPS10P20, IDSP1, BCL2, BRAF,
CTD-2285G11.1, RP11-324J13.3, AC003045.1, GTF2F2P2, TRIM51G, CCDC136, TRIM51DP, RP11-474L11.5, FNDC8, FAR2P3, HMGB1P25, COX6B1P5, NDUFB4P2, RPS26P34, ZNF92P2, ATP7A, RPS15AP32, ELL, MRPL53P1, GRAMD4P7, RP11-403N16.5, RP11-149F8.3, RP1-37E16.12, HLA-DRB7, TTLL13,
RP11-119H12.3, KIAA0513, ARHGAP10, WASHC2EP, TRGC2, RP11-330L19.1, RP11-296P7.4, BCRP7, RPL23AP35, TMBIM7P, HNRNPCL1, RP11-25H11.1, SERPINI2, AC007279.2, DRC5, ADH7, ATP5MGP2, AC009065.1, RP11-296E7.1, HMBOX1, RP11-550A9.1, GJA6P, GRAMD4P5, CST9LP1, RP4-635A23.4,
AHCYP3, RBM22P13, TEX11, RP11-136I14.3, RP11-32B5.5, UBE2Q2P16, RPL21P116, RP11-319C21.1, RP11-90O23.1, RP11-241K18.2, RP11-810O3.2, RP11-115L11.1, AC110299.5, CDY1, CTD-2501B8.1, NMRK1, ZNF101P2, IGLVVI-22-1, CAV2, SNRPCP1, IGHV1-14, ILKAP, IL2RA, RPL23AP19, UBE2Q2P1,
SHISAL2B, CTD-2017C7.3, RPL12P34, RP1-153P14.3, BTN3A1, AC092651.1, PPEF1, AC007969.5, YBX1P3, ZNF33CP, SPATA6, RP1-59B16.1, PAF1, ZNF540, ZSCAN16, RP11-383G10.3, RP11-346E8.1, AC013470.6, UBQLN4P2, EEPD1, GNL3, RPS26P47, TIPE1, RPS4XP9, HMGB1P20,
RP6-43L17.1, GIMD1, RP11-256K7.1, YBX1P10, RP11-214J9.1, RP11-271C24.3, RAX2, AL031664.1, GAPDHP75, REC8, RP11-192M23.1, TMPRSS7, TFAMP2, TWF2, IGHVII-23-1, AGGF1P3, RPS10P14, AC098828.3, GDAP1L1, KRTAP24-1, RP3-417G15.1, ZKSCAN5, LGALS9DP, WASHC2FP, KLF2P4,
YBX1P6, MRPL49P1, RP11-264F23.1, GAPDHP70, NLRP11, RP11-144G6.13, RP11-713H12.1, SSX2B, CTD-2290C23.1, RPL3P10, HLA-DPB2, AC007238.1, COX7A2P2, CYP4F25P, LRRC10, RP11-777J24.1, AC125232.1, TSACC, SLC8B1, FASLG, HSPD1P2, CTD-3233P19.8, UBE2V1P1, ZNF678, RPL34P34,
RPL29P19, SGSM1, AC009362.2, NXNL2, RPS24P6, ZNF652P1, ST6GAL2, ZNF649, MYL12AP1, RPS2P44, OR4E1, RSU1P2, GPX6, CTD-3018O17.6, HNRNPCP8, RP11-52B19.10, RPL3P13, CTD-2561J22.2, RP11-328C8.2, USP47, PLEKHM3, PROX2, HSP90AA4P, IGHV1OR15-3, HLA-DPB1,
BRAFP1, ZNF273, RPL21P13, TIAM2, MKRN3, SAMD3, LINC00933, SIGLEC10, RPS15P5, ICAM3, EIF3EP2, TRGV5, AC004938.5, RNF10, VPS28, CEMIP2, EEF1B2P1, IFT56, RP11-168J18.6, FAM197Y9, RP11-548H18.2, RP11-771F20.1, RPL7AP58, ZNF680P1, RPL31P28,
LA16C-431H6.6, SERPINE3, CTD-2313J17.3, SMIM35, RP11-65N13.6, CHRNG, TENT5C, RPL3P8, GOLGA2P11, SSX3, SGCA, AC007679.1, RPL7AP11, PDZD9, SSX13P, RP11-166B14.1, RP11-242C24.2, CSRNP1, YBX1P1, RP11-24H1.1, PABPC1P5, RPL7AP4, MYL12BP3, AC006499.2, AC019129.1,
RPL3P12, C1orf141, SMIM11B, ZCCHC2, MRGPRX1, ZNF746, RPL3P3, RP11-307L3.2, FTLP2, RP5-827C21.1, CLUHP11, GAPDHP28, SEPTIN7P7, DPRXP1, PLA2G7, RP11-392P7.1, RP11-77K12.7, RBMXP4, ZNF782, PPP4R3B, PABPC1P4, FSCN1P1, RP11-696L21.2, NDUFAF1, RFTN1P1,
RMND5A, MRPL27, WNT9B, PTMAP8, RP11-409K15.1, CTD-2542C24.2, RPS26P4, LGI1, ELP4, RPL9P3, SPMAP2L, KCNK10, RP3-453I5.2, AC010468.1, MRPS31P5, RP11-212P7.1, HLA-DRB8, RP11-483G21.3, RP11-428G5.7, LYN, TPT1P9, RP1L1, RP11-428L21.2, RP3-509L4.3, RP11-475E11.2

Transcription factor: ZNF728 (zinc finger protein 728)
